# MHC class II deficiency

Organism: Rattus norvegicus
Source: Rat Genome Database disease ontology annotations
Evidence codes: ISO sequence orthology; ISS sequence or structural similarity

A severe combined immunodeficiency that is characterized by deficiency of MHC class II molecules that causes lack of immune protection against bacteria, viruses, and fungi and thus causes early death in childhood, and has material basis in autosomal recessive inheritance of mutation in the CIITA, RFX5, RFXANK, and RFXAP genes.

Genes annotated directly (4):
- Ciita (class II, major histocompatibility complex, transactivator): ISO from ClinVar PMID:11704716; ISO from ClinVar PMID:11862382; ISO PMID:9099848; 1 more | severity, ISO PMID:11466404
- Rfx5 (regulatory factor X5): ISO from ClinVar PMID:10079298
- Rfxank (regulatory factor X-associated ankyrin-containing protein): ISO from ClinVar PMID:10803838
- Rfxap (regulatory factor X-associated protein): ISO from ClinVar PMID:12498778

Further genes annotated to more specific terms (2):
- Aldh4a1 (aldehyde dehydrogenase 4 family, member A1)
- Pibf1 (progesterone immunomodulatory binding factor 1)

Identifier: DOID:5812
Synonyms: BLS
Parent terms: is a severe combined immunodeficiency
Child terms with annotated genes: MHC CLASS II DEFICIENCY 4 (1); MHC CLASS II DEFICIENCY 3 (2); MHC CLASS II DEFICIENCY 2 (1); MHC CLASS II DEFICIENCY 1 (6); MHC CLASS II DEFICIENCY 5 (1)
